ECM29
Saccharomyces cerevisiae, YeastEnrichr library PPI Hubs BioGRID 2018

Set type: interaction partners of the named gene

Genes (170):
TIF1, MOT2, SEC26, RPT6, SEC21, TUB2, RPS20, RPL17A, RPN6, RPS14A, CDC48, RPL36A, RPS8A, RPL14A, RPL2A, RPS24A, RPN5, SEC18, ARP2, RPS6A, UBP6, SSB1, RPL20A, SUP45, RPS19A,
RPT1, END3, RPL33A, PRE7, SLC1, HSP82, RPS5, RPS17A, SNF7, ABP1, RPL12A, CHC1, RPS0A, BMS1, RPN10, TDH3, RPN11, RPN8, PTC3, RPP0, RPN12, KRE33, RPL18A, YEF3, SBP1,
RPL3, RPS13, LCB2, SSC1, ACT1, RPL5, PSA1, RPS9B, URA2, CDC19, RPC40, MAE1, ACC1, FAS2, PRE2, SGT2, ESC1, RPL22A, ISW1, ADH1, RPN9, EGD2, RPN1, SCL1, RPS7A,
RPL10, RPL31A, HRT1, PRE6, HSP10, RPL43A, RAD3, SEC27, ENO2, PRE8, PRK1, RPT3, PRE3, LYS2, RVB1, EST1, RPL13B, RPL8A, RPL6B, RPS4A, MIR1, SEC31, RPS26A, RPT2, RPL15A,
RCN2, RPL27A, BLM10, RPS11A, PRE10, RPN3, RPL4A, PDC1, RPN14, HSE1, RPA135, RPL35A, LYS12, RPT5, RPL19A, PUP2, PRE5, PMA1, HHT2, EFT1, RPN2, HHT1, HIS4, RVS167, PGK1,
RFA1, SHY1, RPC82, RTN1, DHH1, PEP1, RPS18A, KAP104, LYS20, ILS1, RPL26B, RPN13, RPS3, ASC1, CAF40, EDE1, TEF1, RPL21A, RAD23, DED81, RPL25, RPN7, MYO1, PAN1, UBA1,
PRE9, SEC24, AHA1, SEC23, SSA1, PUF3, VMA2, RPS1B, RPT4, CDH1, FAS1, RPS27A, SSE1, SRS2, RPL16B, RPS7B, HSP104, VPS74, RPL7A, PRE1
